# CDP-diacylglycerol biosynthesis

Organism: Homo sapiens
Source: Biocyc, Enrichment Map gene sets

Genes (18):
ABHD5, AGPAT1, AGPAT2, AGPAT3, AGPAT4, AGPAT5, CDS1, CDS2, GPAM, GPAT2, GPAT3, GPAT4, LCLAT1, LPCAT3, LPCAT4, MBOAT1, MBOAT2, MBOAT7

Identifier: PWY-5667
